# MP_ABNORMAL_SUSCEPTIBILITY_TO_PARASITIC_INFECTION

Organism: Mus musculus
Source: MSigDB 2026.2.Mm, Mammalian Phenotype Ontology

a change in the likelihood that an organism will develop ill effects from a parasitic infection or from components of or toxins produced by a parasite

Members (131):
Klra8, Bpgm, Flt3l, Tlr2, Rel, Pklr, Zbtb46, Vtcn1, Jchain, Mcpt8, Il18, Itgad, Cd24a, Mrc1, Myd88, Ahnak, Nos2, Rag2, Ccl2, Bcl2a1a, Il4, Pdcd1lg2, Ucp2, Ifi47, Ifng,
Cd274, Bcl3, Igtp, Nfkb2, Aqp9, Itgb7, Irgm2, Ifngr1, Il31ra, Cxcr2, Tnfrsf1b, Ctnnb1, Fas, Nkg7, Il13ra1, Cst7, Hmox1, Il4ra, Vdr, Il15, Ank1, Il6st, Prf1, Mif, Icam1,
Apoe, Jak3, Itpkb, Il12a, Tpsb2, Il9, Trim25, Il6ra, Il6, Pigr, Cd44, Il27ra, Gnai2, Aqp4, Gbp2, Rgs16, Batf2, Sdc1, Tyk2, Plau, Lgals3, Ier3, Ptafr, Slamf6, Kit,
Tnf, Ciita, Il5ra, Irgm1, B2m, Mgl2, Lta, Spta1, Tbx21, Lyst, Pou2af1, Cd81, Dusp4, Rtp4, Nfatc2ip, Fcgr2b, Il17rb, Fcer1g, Il12b, Usp15, Csf2, Muc5ac, Slamf1, Il13, Cd4,
Stat6, Otc, Ebi3, Il25, H2-Ab1, Il5, Il10ra, Il3, Ighm, Itk, Dusp5, Map3k14, Mbl1, Ltb, Mcpt1, Tlr9, Il27, Rnf123, Il33, Ccdc88b, Igha, Lepr, Tnfrsf1a, Sh2d1a, Selenop,
Foxn1, Il10, Retnlb, Iigp1, Ccr1, Txk

Exact source: MP:0020184
